Organism: Arabidopsis thaliana
Source: Gene Ontology annotations
Aspect: molecular function
Further genes annotated only to more specific terms: 581
Evidence codes: IEA electronic annotation

Genes annotated directly (1):
- STRS1 (DEA(D/H)-box RNA helicase family protein): enables, IEA

GO term: catalytic activity, acting on RNA
Catalytic activity that acts to modify RNA.
Identifier: GO:0140098
Parent terms: is a catalytic activity, acting on a nucleic acid
Child terms with annotated genes: RNA helicase activity (95); RNA nuclease activity (209); RNA methyltransferase activity (76); RNA guanylyltransferase activity (5); RNA ligase activity (1); RNA glycosylase activity (2); mRNA 5'-diphosphatase activity (1); oxidative RNA demethylase activity (7); RNA uridylyltransferase activity (3); RNA polymerase activity (58); RNA NAD+-cap (NAD+-forming) hydrolase activity (1); RNA NAD-cap (NMN-forming) hydrolase activity (1); catalytic activity, acting on a tRNA (156); catalytic activity, acting on a rRNA (36); mRNA 5'-triphosphate monophosphatase activity (3); RNA 2',3'-cyclic phosphatase activity (8)
